# icosanoid biosynthetic process

Organism: Homo sapiens
Source: Harmonizome dataset GO Biological Process Annotations 2023
Set type: biological process
Association: gene-biological process associations from curated gene annotations
Measurement: association by literature curation

The chemical reactions and pathways resulting in the formation of icosanoids, any of a group of C20 polyunsaturated fatty acids. (Gene Ontology, GO_0046456)

Genes (19):
- FADS1 (fatty acid desaturase 1)
- NLRC4 (NLR family CARD domain containing 4)
- ALOX5AP (arachidonate 5-lipoxygenase activating protein)
- PRG3 (proteoglycan 3, pro eosinophil major basic protein 2)
- LTA4H (leukotriene A4 hydrolase)
- NAIP (NLR family apoptosis inhibitory protein)
- PYCARD (PYD and CARD domain containing)
- PLA2G5 (phospholipase A2 group V)
- ALOX5 (arachidonate 5-lipoxygenase)
- CYP2C9 (cytochrome P450 family 2 subfamily C member 9)
- MGST2 (microsomal glutathione S-transferase 2)
- CYP4A22 (cytochrome P450 family 4 subfamily A member 22)
- MGST3 (microsomal glutathione S-transferase 3)
- CASP1 (caspase 1)
- CYP4A11 (cytochrome P450 family 4 subfamily A member 11)
- CYP2C8 (cytochrome P450 family 2 subfamily C member 8)
- PLA2G1B (phospholipase A2 group IB)
- LTC4S (leukotriene C4 synthase)
- PLA2G4A (phospholipase A2 group IVA)

Link: http://amigo.geneontology.org/amigo/term/GO_0046456
